Organism: Xenopus tropicalis
Source: Gene Ontology annotations
Aspect: cellular component
Evidence codes: IBA biological aspect of ancestor; IEA electronic annotation

Genes annotated directly (2):
- pfkm (phosphofructokinase, muscle): part of, IBA
- pfkp (phosphofructokinase, platelet): part of, IEA; IBA

GO term: 6-phosphofructokinase complex
A protein complex that possesses 6-phosphofructokinase activity; homodimeric, homooctameric, and allosteric homotetrameric forms are known.
Identifier: GO:0005945
Parent terms: is a transferase complex, transferring phosphorus-containing groups; part of cytosol
